# O6-alkylguanine-DNA binding

Organism: Candida dubliniensis CD36
Source: Gene Ontology annotations
Aspect: molecular function
Evidence codes: IEA electronic annotation

Binding to an O6-alkylguanine adduct in DNA.

Genes annotated directly (1):
- CD36_35075 (uncharacterized protein): enables, IEA

Identifier: GO:0032132
Parent terms: is a alkylated DNA binding
